GO term: interleukin-3-mediated signaling pathway
Species: Mus musculus
Database: Gene Ontology annotations
Description: The series of molecular signals initiated by interleukin-3 binding to its receptor on the surface of a target cell, and ending with the regulation of a downstream cellular process, e.g. transcription.
Identifier: GO:0038156
Synonyms: IL-3-mediated signaling pathway; interleukin-3-mediated signalling pathway
Parent terms: is a cytokine-mediated signaling pathway
Aspect: biological process
Evidence codes: IBA biological aspect of ancestor; IDA direct assay; IEA electronic annotation; IMP mutant phenotype; ISO sequence orthology

Genes annotated directly (8):
- Syk (spleen tyrosine kinase): involved in, IMP PMID:19098920
- Il3 (interleukin 3): acts upstream of or within, IDA PMID:19109256; ISO | involved in, IBA; ISO
- Il3ra (interleukin 3 receptor, alpha chain): acts upstream of or within, IDA PMID:19109256; ISO | involved in, ISO; IEA
- Csf2rb2 (colony stimulating factor 2 receptor, beta 2, low-affinity (granulocyte-macrophage)): acts upstream of or within, ISO | involved in, IBA; ISO
- Jak2 (Janus kinase 2): involved in, IEA; ISO
- Stat5a (signal transducer and activator of transcription 5A): involved in, IEA; ISO
- Csf2rb (colony stimulating factor 2 receptor, beta, low-affinity (granulocyte-macrophage)): acts upstream of or within, ISO | involved in, IBA; ISO
- Fcer1g (Fc receptor, IgE, high affinity I, gamma polypeptide): involved in, IMP PMID:19098920
